Disease: Lambert-Eaton myasthenic syndrome
Species: Caenorhabditis elegans
Database: Alliance of Genome Resources disease annotations
Description: A neuromuscular junction disease that is characterized by an abnormality of acetylcholine (ACh) release at the neuromuscular junction which results from an autoimmune attack against voltage-gated calcium channels (VGCC) on the presynaptic motor nerve terminal.
Identifier: DOID:0050214
Synonyms: Eaton-Lambert Myasthenic-Myopathic Syndrome; Eaton-Lambert syndrome; LEMS; myasthenic-myopathic syndrome of Eaton Lambert
Parent terms: is a autoimmune disease of musculoskeletal system; is a autoimmune disease of peripheral nervous system; is a neuromuscular junction disease; is a Nervous System Paraneoplastic Syndromes
Evidence codes: IEA electronic annotation

Associated genes (2):
- unc-2 (Voltage-dependent calcium channel type A subunit alpha-1): implicated via orthology, IEA based on CACNA1B (Hsa), Cacna1a (Mmu)
- gar-3 (Muscarinic acetylcholine receptor gar-3): implicated via orthology, IEA based on CHRM1 (Hsa)
